Organism: Rattus norvegicus
Source: Gene Ontology annotations
Aspect: cellular component
Further genes annotated only to more specific terms: 344
Evidence codes: IDA direct assay; IEA electronic annotation; ISO sequence orthology

Genes annotated directly (5):
- Adcy10 (adenylate cyclase 10): located in, IDA PMID:17959750
- Edn1 (endothelin 1): located in, IDA PMID:11174056
- Kcnq1 (potassium voltage-gated channel subfamily Q member 1): located in, IEA
- Otof (otoferlin): located in, IDA PMID:23719817
- Reg1a (regenerating family member 1 alpha): located in, IDA PMID:12764608

Genes annotated directly: located in, ISO (13):
Cldn11, Krt14, Mpp4, Homer3, Eppk1, Itga6, Tf, Clrn1, Slc11a2, Vamp8, Syp, Hfe, Nrg1

Genes annotated directly: located in, IEA; ISO (5):
- Fap (fibroblast activation protein, alpha)
- Gkn2 (gastrokine 2)
- Itga1 (integrin subunit alpha 1)
- Itga2 (integrin subunit alpha 2)
- Prcp (prolylcarboxypeptidase)

GO term: basal part of cell
The region of a cell situated near the base. For example, in a polarized epithelial cell, the basal surface rests on the basal lamina that separates the epithelium from other tissue.
Identifier: GO:0045178
Parent terms: is a cellular anatomical structure
Child terms with annotated genes: basal plasma membrane (343); basal cortex (6); basolateral part of cell (4)
